Organism: Homo sapiens
Source: MSigDB 2026.2.Hs, Human Phenotype Ontology

Members (6):
ATP5F1D HMGCL IVD MMAA MRPL3 PNPLA8

Set: HP_ELEVATED_SERUM_ANION_GAP
Elevated serum anion gap. An abnormally high value of the serum anion gap (the sum of serum chloride and bicarbonate concentrations subtracted from the serum sodium concentration). [PMID:17699401]
Exact source: HP:0031962
